Organism: Homo sapiens
Source: DGIdb

Targets (5):
- ACE (angiotensin I converting enzyme): inhibitor; GuideToPharmacology, TEND, TTD, TdgClinicalTrial
- PRCP (prolylcarboxypeptidase): PharmGKB
- AGT (angiotensinogen): PharmGKB
- SPTA1 (spectrin alpha, erythrocytic 1): PharmGKB
- AGTR1 (angiotensin II receptor type 1): PharmGKB

Compound: BENAZEPRIL
